Organism: Homo sapiens
Source: DSigDB
Evidence: ChEMBL activity

Targets (2):
- CYP2C19 (cytochrome P450 family 2 subfamily C member 19): Potency 631.0 nM; AC50 630.96 nM
- CYP2C9 (cytochrome P450 family 2 subfamily C member 9): AC50 63.1 nM; Potency 63.1 nM

Compound: prima-1
